microRNA set: UGUGUAU
Species: Arabidopsis thaliana
Database: miEAA, miRBase Seed family mature

microRNAs (1):
ath-miR8174
